McCune Albright syndrome
Homo sapiens, DISEASES (Jensen lab), knowledge channel; confidence from 1 to 5

A syndrome that is characterized by polyostotic fibrous dysplasia, precocious puberty, and café-au-lait spots and has material basis in spontaneous post zygotic missense mutation at ARG201 or Gln227 of the GNAS gene during embryogenesis.

Identifier: DOID:1858
Synonyms: Albright's disease; Albright's disease of bone; Albright's syndrome; Albright's syndrome with precocious puberty; Albright-Mccune-Sternberg syndrome; Albright-Sternberg syndrome
Parent terms: is a autosomal genetic disease; is a syndrome; is a Fibrous Dysplasia of Bone

Genes annotated directly (1):
- GNAS (GNAS complex locus): confidence 5, MedlinePlus
